BUTYLATED HYDROXYTOLUENE
Homo sapiens, Probes & Drugs

Targets (5):
- SMN1 (survival of motor neuron 1, telomeric): biochemical pActivity 6.15
- POLB (DNA polymerase beta): biochemical pActivity 5.6
- CA2 (carbonic anhydrase 2): inhibitor; biochemical pActivity 6.2
- ALDH1A1 (aldehyde dehydrogenase 1 family member A1): biochemical pActivity 4.55
- TYR (tyrosinase): biochemical pActivity 6.92
